# X-linked agammaglobulinemia

Organism: Danio rerio
Source: Alliance of Genome Resources disease annotations
Evidence codes: IEA electronic annotation

An agammaglobulinemia that is that has material basis in a mutation in the Bruton's tyrosine kinase (BTK) gene on the X chromosome resulting in X-linked agammaglobulinemia type 1, which is an immunodeficiency characterized by the failure to produce mature B lymphocytes, and associated with a failure of Ig heavy chain rearrangement.

Associated genes (2):
- pik3r1 (phosphoinositide-3-kinase, regulatory subunit 1 (alpha)): implicated via orthology, IEA based on Pik3r1 (Mmu)
- btk (Bruton tyrosine kinase): implicated via orthology, IEA based on BTK (Hsa)

Further genes annotated to more specific terms (1):
sh3kbp1

Identifier: DOID:14179
Synonyms: agammaglobulinemia, Bruton tyrosine kinase; agammaglobulinemia, BTK; AGAMMAGLOBULINEMIA, X-LINKED, TYPE 1; Agammaglobulinemia, X-Linked, Type I; AGMX1; Bruton's agammaglobulinaemia
Parent terms: is a X-linked recessive disease; is a agammaglobulinemia
Child terms with annotated genes: immunodeficiency 61 (1)
